Gene set: lhx8
Organism: Homo sapiens
Source: Harmonizome dataset GeneRIF Biological Term Annotations
Set type: biological term
Association: gene-biological term associations from literature-supported statements describing functions of genes
Measurement: association by literature curation
LIM homeobox 8. The protein encoded by this gene is a member of the LIM homeobox family of proteins, which are involved in patterning and differentiation of various tissue types. These proteins contain two tandemly repeated cysteine-rich double-zinc finger motifs known as LIM domains, in addition to a DNA-binding homeodomain. This family member is a transcription factor that plays a role in tooth morphogenesis. It is also involved in oogenesis and in neuronal differentiation. This gene is a candidate gene for cleft palate, and it is also associated with odontoma formation. Alternative splicing of this gene results in multiple transcript variants. [provided by RefSeq, Jan 2012] (NCBI Entrez Gene Database, 431707)

Genes (3):
- LHX8 (LIM homeobox 8)
- SLC18A3 (solute carrier family 18 member A3)
- SOHLH1 (spermatogenesis and oogenesis specific basic helix-loop-helix 1)
